# RHOXF2B (Rhox homeobox family member 2B)

Organism: Homo sapiens
Source: ChEA3 tissue library, other lower GI
Content: genes co-expressed with the factor in samples of this tissue

Co-expressed genes (300):
AC021016.7, RP11-402G3.4, GS1-309P15.4, HNRNPA3P1, RP11-598O8.1, PABPC1P9, OR7E41P, CKS1BP6, CNN2P8, RP4-781L3.1, RP11-334A14.2, RP11-33A14.3, CLUHP6, TMPRSS11GP, ALG1L7P, RAB42P1, KRT37, RP11-347C12.12, EEF1GP2, HNRNPA1P22, RPL21P119, MRGPRE, AC004967.7, PVALB, RAC1P5,
RP11-488L18.3, ATP13A5, RP11-777J24.1, LRRC34, FEM1AP2, AC073410.1, MTCL3, AC068522.4, BMPR1AP2, RPL3P9, RP1, RP11-405A12.1, DIRAS2, RPS26P11, RP11-397E7.4, KRTAP5-8, RP11-93O17.2, RPSAP54, RP3-514P16.1, RPS3P6, SYNDIG1, RP11-10D7.5, KCNG2, ZDHHC19, UBE2SP1,
S100Z, RP11-89K10.2, CTD-2021A8.3, SPDYE11, RP11-680G24.4, SHROOM4, RP11-320P11.1, RPS3AP15, PRM3, EEF1GP4, RP11-290H9.2, RP11-157F20.1, CTB-47B11.1, TPI1P4, MYO18A, NPAS1, F8A2, RHEBP1, CCDC178, AC104306.1, RP11-157D18.2, RBMX2P5, AC012493.1, PPIAP6, TRBV23-1,
RP11-436H11.1, RP11-791G16.4, BNIP3P1, RPL23AP83, SPATA4, RP13-824C8.2, RAG2, UBBP3, FMO9P, FANCD2P2, NME9, RP11-20I23.1, IGLL1, CLECL1, ZNF415P1, LRCOL1, AC004076.9, HNRNPA3P6, RP11-203L2.3, KLF4P1, OR7E148P, RPS4XP4, CTC-559E9.12, KCNG4, RP11-693N9.2,
CFAP61, TUBB2BP1, POM121L8P, ZMYND12, HMGN2P11, RP11-257K9.8, EPHB1, ZFR2, AC090958.1, SLC24A1, KRT18P59, RP11-20O24.4, CAP2P1, RP11-697E2.7, VWA5B2, SHCBP1L, AMD1P1, ZIK1P1, C2CD4C, RPL29P14, GAPDHP69, AC087650.1, RP11-831F12.3, MYOG, AL356289.1,
RIPPLY3, RP3-407E4.4, RPL19P18, TEX22, DDX55P1, MAG, RPSAP46, NCAPGP1, FZD9, TAS2R4, ZSCAN12P1, KCNA7, FAUP1, PDCD6IPP2, CCDC74A, RP11-115D7.3, INSL3, RPL29P2, CTC-458A3.1, NEIL3, SERPINE3, CTD-2061E19.1, KRT26, RPL4P2, CCDC191,
CHRNA9, AC105052.1, TMEM121B, CNN2P1, GPR171, DIO3, LRP2BP, NPM1P21, IL12B, ATG12, GAPDHP71, PDF, AKR1C4, TEKT3, CGRRF1, SPAG17, MUSTN1, CFAP263, PMCH, FAM161A, PHF7, KRT18P18, RNF214, CBLN1, RBM22P2,
ILDR2, MYO15A, ANKRD20A9P, TMEM161B, GUSBP5, TEX11, RNFT2, CD207, ST18, RP1-99E18.2, RP11-18M17.1, OTUD6A, CFAP221, CCDC158, HEPHL1, NXPH3, RP11-295P9.2, PCDH8, SPATA12, DRC8, GFI1B, VRK1, CDH4, ZCCHC10, PGBD5,
RP11-378G13.2, RP11-259P15.1, BEX2, PNLDC1, ARHGAP40, RNF103-CHMP3, OMG, NRIP2, CSPP1, RSF1, MTND5P10, RMND1, CHIAP2, CMKLR2, CNIH2, RP11-229A12.2, LIN7B, CENATAC, NDUFAF6, RP11-123M21.2, SRSF12, EBAG9, TCEANC, C2CD4D, GMPSP1,
ZNF215, RP11-819M15.2, LINC00933, LRRC10, RP11-216N14.7, CEP19, DDX59, SPAG16, CLLU1, PRORSD1P, SRBD1, TMEM97, NAA15, AC009245.3, DDX53, ERCC4, RPS17P5, CTD-2583A14.1, PPIG, PCDHB15, JAKMIP1, SENP7, ABC13-47656900H15.1, SETD9, CTC-260E6.2,
LRRC69, TYW2, RPGR, TMEM31, RLN1, ATG14, SEPTIN7P9, TSGA10, RP11-175P13.3, HEBP2, SP9, DUXA, MTHFSD, LEP, PRND, UBE2D4, ZNF676, NCR1, KCNRG, C9orf43, KLK2, RPS7P3, RPS4XP2, RP11-307I14.2, UPF3A,
VMAC, CTB-95D12.1, AP000295.9, PHACTR1, GKAP1, MIR9-1HG, ZNF7, ZNF583, RP1-296G17.3, TARM1, PPP1R14BP2, RBP7, RP11-561O4.1, PNO1, TRIM34, HMGB1P5, KCTD1, RP11-369G6.2, RUMY1, SAC3D1, PCDHB10, FDXACB1, MNS1, TTC33, NSMCE3
